Transcription factor: ZKSCAN1 (zinc finger with KRAB and SCAN domains 1)
Species: Homo sapiens
Database: ChEA3 tissue library, muscle
Content: genes co-expressed with the factor in samples of this tissue

Co-expressed genes (300):
UBXN7, ATM, MON2, TTC3, NF1, SBF2, NPHP3, TASOR, APPBP2, TRPM7, NSD3, BTBD7, TBC1D5, AQR, AKAP11, DOCK1, SMAD5, NBPF9, PTPRG, MAN1A2, CPLANE1, POLI, CHD9, VIRMA, CCDC14,
PIKFYVE, MAGI3, USP34, ZNF655, TBCK, WDR27, NUFIP2, DMTF1, BOD1L1, CDC42BPA, VPS13B, CDK13, PDS5A, ATRX, PTAR1, PRR14L, WDFY3, FER, LRRC37A4P, ATP7A, SYNRG, AFF4, NKTR, ZNF83, FBXW2,
ZNF587, REV3L, TP53BP1, PDS5B, WDR11, PBRM1, CHD6, S100PBP, DMXL1, FRYL, MKLN1, ZNF84, FAT4, MIB1, ARFGEF1, NR2C2, DMXL2, ARID4B, TCF12, PHIP, ZFYVE16, SETX, SREK1, DENND4C, ZNF292,
NOTCH2NLA, ERCC6L2, TTC14, SPIDR, TRIM44, PAN3, ARHGEF12, ZNF559, NBPF19, PHACTR2, ACAP2, DCAF16, AVL9, KMT2E, OTULIN, GOLGB1, CC2D2A, PDZD8, TTC28, DYNC1LI2, PHC3, KDM5A, RALGAPB, PCNX4, SRPK2,
PJA2, TMEM168, ZKSCAN8, NIN, TP53INP1, VPS54, ZNF528, ZNF260, AHNAK, ZNF841, ZNF451, DNAJC13, ANKRD17, CDK12, GATAD1, ATP11B, TBL1XR1, ZFC3H1, WDR19, SENP5, DDX6, RAPGEF6, ANKRD36, GDAP2, SLC30A4,
SPATA6, PTEN, UBR5, PRKDC, BDP1, ZNF417, TCF4, SLC24A1, NFAT5, NBPF10, LRBA, TOR1AIP2, SCAF11, TRIM2, PIK3C2A, CREB1, NBPF14, RSF1, HEATR5B, SF3B1, PDCD4, FNDC3A, CTNND1, EEIG2, RELCH,
KMT2A, BMP2K, NOTCH2, NIPBL, ANKRD36B, BIRC6, ZNF81, THADA, ALMS1, TMOD2, ZNF623, ZNF12, AGO3, SUDS3, ZNF621, RBMS2, USP48, SECISBP2L, CILK1, LRRC58, PRKD3, TACC1, APAF1, BPTF, SPICE1,
RLIM, SNTB2, ZC3H11A, ZBTB37, KIDINS220, CCDC88A, RP11-382A20.3, CNOT6L, ANKRD36C, TRIO, PFN1P2, ATR, BBX, GCC2, MAP3K2, PEAK1, TTPAL, KLHL36, ZNF329, NBPF20, RAB22A, NPAT, DNAJB14, NCBP3, FAM120B,
OGT, TASOR2, EDEM3, NBEAL1, DCTN5, ANKFY1, MINDY2, INVS, RBM12B, MGA, BMPR2, ARHGEF10, PHLPP2, TNKS, MTX3, TBC1D16, LRCH1, AHI1, STK4, ZBED6, LATS1, SLC33A1, ZNF207, MOB1A, VPS41,
OGA, TRIP12, MYO6, CNTLN, CAND1, SON, PSEN1, TRIM33, SMC6, HPS4, MTCL2, CNTRL, NSD1, PLD1, RSPRY1, DOCK7, ATAD2B, RBPJ, ZNF148, TBCEL, YLPM1, TMEM33, ESYT2, ZNF616, BRWD3,
FNDC3B, KLHL9, ROCK1, SRGAP2, QSER1, POFUT3, SLC44A1, ZMYM2, UTRN, C2CD5, KATNBL1, GLG1, LRIG3, SNX14, TCF20, BRAF, FOXP1, AEBP2, RNF217, ZMYM4, SPRED1, FBXL2, PIK3C3, INSYN2A, TRPS1,
DCAF17, ZNF264, TAOK1, MYO9A, BTAF1, SERINC5, PPP4R3B, GK5, CEP126, AKT3, DPY19L3, ZNF8, RO60, ARB2A, SPG11, PRICKLE2, GOLGA3, TMEM181, ITPRIPL2, SMARCAD1, TRIM56, PTK2, LRP6, TPR, SP3
